GO term: negative regulation of cytoplasmic mRNA processing body assembly
Species: Rattus norvegicus
Database: Gene Ontology annotations
Description: Any process that decreases the rate, frequency, or extent of the aggregation, arrangement and bonding together of proteins and RNA molecules to form a cytoplasmic mRNA processing body.
Identifier: GO:0010607
Parent terms: is a regulation of cytoplasmic mRNA processing body assembly; is a negative regulation of organelle assembly
Regulates: negatively regulates P-body assembly
Aspect: biological process
Evidence codes: ISO sequence orthology

Genes annotated directly (1):
- Patl2 (PAT1 homolog 2): acts upstream of or within, ISO
